Organism: Canis lupus familiaris
Source: Gene Ontology annotations
Aspect: biological process
Evidence codes: IBA biological aspect of ancestor; IEA electronic annotation

Genes annotated directly (2):
- CHRNA10 (cholinergic receptor nicotinic alpha 10 subunit): involved in, IBA; IEA
- CHRNA9 (cholinergic receptor nicotinic alpha 9 subunit): involved in, IBA; IEA

Genes annotated directly: involved in, IEA (5):
SCN5A ASIC3 SCN3B CNGB1 P2RX4

Genes annotated directly: involved in, IBA (12):
- CHRNA1 (cholinergic receptor nicotinic alpha 1 subunit)
- CHRNA2 (cholinergic receptor nicotinic alpha 2 subunit)
- CHRNA3 (cholinergic receptor nicotinic alpha 3 subunit)
- CHRNA4 (cholinergic receptor nicotinic alpha 4 subunit)
- CHRNA5 (cholinergic receptor nicotinic alpha 5 subunit)
- CHRNA6 (cholinergic receptor nicotinic alpha 6 subunit)
- CHRNB1 (cholinergic receptor nicotinic beta 1 subunit)
- CHRNB2 (cholinergic receptor nicotinic beta 2 subunit)
- CHRNB3 (cholinergic receptor nicotinic beta 3 subunit)
- CHRNB4 (cholinergic receptor nicotinic beta 4 subunit)
- CHRND (cholinergic receptor nicotinic delta subunit)
- CHRNG (cholinergic receptor nicotinic gamma subunit)

Further genes annotated to more specific terms (17):
- ATP5IF1 (ATP synthase inhibitory factor subunit 1)
- CACNA1B (calcium voltage-gated channel subunit alpha1 B)
- CACNA1D (calcium voltage-gated channel subunit alpha1 D)
- CACNA1I (calcium voltage-gated channel subunit alpha1 I)
- CACNA2D1 (calcium voltage-gated channel auxiliary subunit alpha2delta 1)
- CACNB2 (calcium voltage-gated channel auxiliary subunit beta 2)
- HCN4 (hyperpolarization activated cyclic nucleotide gated potassium channel 4)
- KCNH2 (potassium voltage-gated channel subfamily H member 2)
- SCN10A (sodium voltage-gated channel alpha subunit 10)
- SCN11A (sodium voltage-gated channel alpha subunit 11)
- SCN1A (sodium voltage-gated channel alpha subunit 1)
- SCN2A (sodium voltage-gated channel alpha subunit 2)
- SCN2B (sodium voltage-gated channel beta subunit 2)
- SCN3A (sodium voltage-gated channel alpha subunit 3)
- SCN4A (sodium voltage-gated channel alpha subunit 4)
- SCN8A (sodium voltage-gated channel alpha subunit 8)
- SCN9A (sodium voltage-gated channel alpha subunit 9)

GO term: membrane depolarization
The process in which membrane potential decreases with respect to its steady-state potential, usually from negative potential to a more positive potential. For example, the initial depolarization during the rising phase of an action potential is in the direction from the negative steady-state resting potential towards the positive membrane potential that will be the peak of the action potential.
Identifier: GO:0051899
Parent terms: is a regulation of membrane potential
Child terms with annotated genes: mitochondrial depolarization (1); membrane depolarization during action potential (18)
